Organism: Mus musculus
Source: miEAA, GO Annotations indirect mature

microRNAs (12):
mmu-miR-568, mmu-miR-363-3p, mmu-miR-20a-5p, mmu-miR-137-3p, mmu-miR-188-3p, mmu-miR-2183, mmu-miR-3057-3p, mmu-miR-92a-3p, mmu-miR-686, mmu-miR-466l-3p, mmu-miR-17-5p, mmu-miR-153-3p

microRNA set: ureteric peristalsis (GO:0072105)
